Organism: Homo sapiens
Source: miEAA, NPInter mature

microRNAs (33):
- hsa-miR-605-5p
- hsa-miR-148a-3p
- hsa-miR-421
- hsa-miR-1324
- hsa-miR-519e-3p
- hsa-miR-520h
- hsa-miR-148b-3p
- hsa-miR-200b-3p
- hsa-miR-2115-3p
- hsa-miR-3160-3p
- hsa-miR-922
- hsa-miR-1179
- hsa-miR-1825
- hsa-miR-615-3p
- hsa-miR-20a-3p
- hsa-miR-186-3p
- hsa-miR-298
- hsa-miR-3136-5p
- hsa-miR-619-3p
- hsa-miR-520g-3p
- hsa-miR-517b-3p
- hsa-miR-217-5p
- hsa-miR-152-3p
- hsa-miR-766-3p
- hsa-miR-183-3p
- hsa-miR-3159
- hsa-miR-515-3p
- hsa-miR-448
- hsa-miR-623
- hsa-miR-631
- hsa-miR-4255
- hsa-miR-154-3p
- hsa-miR-556-3p

microRNA set: EPDR1
